FOXG1 (Homo sapiens): relations recorded in curated interaction databases

FOXG1 interacts with ADAR (IntAct/BioGRID) [PMID 25609649]; ADNP (IntAct/BioGRID) [PMID 25609649]; AKAP8 (IntAct/BioGRID) [PMID 25609649]; APOE (BioGRID) [PMID 21163940]; AR (BioGRID) [PMID 17482455]; BTAF1 (IntAct/BioGRID) [PMID 25609649]; CHD4 (IntAct/BioGRID) [PMID 25609649]; CPS1 (IntAct/BioGRID) [PMID 25609649]; CUL4B (BioGRID) [PMID 28225217]; CUX1 (IntAct/BioGRID) [PMID 25609649]; DDX39A (IntAct/BioGRID) [PMID 25609649]; EEF1D (IntAct/BioGRID) [PMID 25609649]; EEF1G (IntAct/BioGRID/HPRD) [PMID 16169070]; FBLN5 (BioGRID) [PMID 33961781]; FBXW11 (BioGRID) [PMID 25515538]; FOXH1 (BioGRID/HPRD) [PMID 10938097, 20211142]; FOXO1 (BIND/HPRD) [PMID 15084259]; FOXO3 (BIND/HPRD) [PMID 15084259]; FOXO4 (BIND/HPRD) [PMID 15084259]; GATAD2B (IntAct/BioGRID) [PMID 25609649]; GBF1 (IntAct/BioGRID) [PMID 25609649]; GDF9 (IntAct/BioGRID/HPRD) [PMID 16169070]; GTF3C3 (IntAct/BioGRID) [PMID 25609649]; GTF3C5 (IntAct/BioGRID) [PMID 25609649]; HDAC1 (HPRD) [PMID 11238932].
FOXG1 interacts with HDAC2 (IntAct/BioGRID) [PMID 25609649]; HEATR1 (IntAct/BioGRID) [PMID 25609649]; HELLS (IntAct/BioGRID) [PMID 25609649]; HES1 (HPRD) [PMID 11238932]; HNRNPUL2 (IntAct/BioGRID) [PMID 25609649]; HOXB13 (BioGRID) [PMID 25609649]; HOXC13 (IntAct/BioGRID) [PMID 25609649]; HOXD13 (BioGRID) [PMID 25609649]; KDM1A (BioGRID) [PMID 25609649]; KDM5B (BioGRID/HPRD) [PMID 12657635, 17973255]; KIF20A (BioGRID) [PMID 31586073]; KPNA1 (IntAct) [PMID 25609649]; LARP1 (IntAct/BioGRID) [PMID 25609649]; LGALS3BP (IntAct/BioGRID) [PMID 25609649]; LRWD1 (IntAct/BioGRID) [PMID 25609649]; MAGT1 (BioGRID) [PMID 25609649]; MOV10 (IntAct/BioGRID) [PMID 25609649]; MYO9B (IntAct/BioGRID) [PMID 25609649]; NCAPD2 (IntAct/BioGRID) [PMID 25609649]; NCAPD3 (IntAct/BioGRID) [PMID 25609649]; NCOA3 (BioGRID) [PMID 23660594]; NDUFV2 (IntAct/BioGRID) [PMID 25609649]; NR2F1 (IntAct/BioGRID) [PMID 25609649]; NSDHL (IntAct/BioGRID) [PMID 25609649]; NUP205 (IntAct/BioGRID) [PMID 25609649].
FOXG1 interacts with OBI1 (IntAct/BioGRID) [PMID 25609649]; ORC2 (IntAct/BioGRID) [PMID 25609649]; P4HA1 (IntAct/BioGRID) [PMID 25609649]; PDS5A (IntAct/BioGRID) [PMID 25609649]; PLEKHG4 (IntAct/BioGRID) [PMID 25609649]; POGZ (IntAct/BioGRID) [PMID 25609649]; POLE (IntAct/BioGRID) [PMID 25609649]; PROZ (IntAct/BioGRID) [PMID 28514442, 33961781]; PUM1 (IntAct/BioGRID) [PMID 25609649]; RBM33 (IntAct/BioGRID) [PMID 30021884]; RIF1 (IntAct/BioGRID) [PMID 25609649]; RNF4 (BioGRID) [PMID 29180619]; RRBP1 (IntAct/BioGRID) [PMID 25609649]; SALL1 (IntAct/BioGRID) [PMID 25609649]; SATB1 (IntAct/BioGRID) [PMID 25609649]; SATB2 (IntAct/BioGRID) [PMID 25609649]; SCRIB (IntAct/BioGRID) [PMID 25609649]; SMAD1 (BioGRID/HPRD) [PMID 11387330]; SMAD2 (HPRD) [PMID 11387330]; SMAD3 (HPRD) [PMID 11387330]; SMAD4 (HPRD) [PMID 11387330]; SMARCA1 (IntAct/BioGRID) [PMID 25609649]; SMARCA5 (IntAct/BioGRID) [PMID 25609649]; SMC1A (IntAct/BioGRID) [PMID 25609649]; SMC3 (IntAct/BioGRID) [PMID 25609649].
FOXG1 interacts with SMC4 (IntAct/BioGRID) [PMID 25609649]; SMPD4 (BioGRID) [PMID 25609649]; SNRNP200 (IntAct/BioGRID) [PMID 25609649]; SNX9 (IntAct/BioGRID) [PMID 25609649]; SRF (BioGRID) [PMID 17670796]; SYMPK (IntAct/BioGRID) [PMID 25609649]; TCERG1 (IntAct/BioGRID) [PMID 25609649]; THSD4 (IntAct/BioGRID) [PMID 28514442]; TLE1 (IntAct/BioGRID/HPRD) [PMID 11238932, 16314515, 18611861, 22354967, 24356439]; TLE3 (HPRD) [PMID 11238932]; TLE6 (BioGRID) [PMID 16314515]; TNIP2 (BioGRID) [PMID 27609421]; TP53 (IntAct/BioGRID) [PMID 25609649]; TRAF6 (BioGRID) [PMID 19683680]; UBR5 (IntAct/BioGRID) [PMID 25609649]; VARS1 (IntAct/BioGRID) [PMID 25609649]; WIZ (IntAct/BioGRID) [PMID 25609649]; ZBTB33 (IntAct/BioGRID) [PMID 25609649]; ZMYM2 (IntAct/BioGRID) [PMID 25609649]; ZMYM3 (IntAct/BioGRID) [PMID 25609649].
FOXG1 is in a complex with FOXO3 (CORUM) [PMID 15084259]; SMAD3 (CORUM) [PMID 15084259]; SMAD4 (CORUM) [PMID 15084259].